Organism: Xenopus tropicalis
Source: Gene Ontology annotations
Aspect: cellular component
Evidence codes: IBA biological aspect of ancestor

Genes annotated directly (1):
- lsm10 (LSM10, U7 small nuclear RNA associated): is active in, IBA

GO term: cytoplasmic U snRNP body
A focus in the cytoplasm that contains uridine-rich small nuclear ribonucleoproteins (U snRNPs) and essential snRNP assembly factors. These U bodies are invariably found in association with P bodies.
Identifier: GO:0071254
Synonyms: U body; U-body
Parent terms: is a cytoplasmic ribonucleoprotein granule
